Organism: Homo sapiens
Source: ChEA3 tissue library, endocrine glands
Content: genes co-expressed with the factor in samples of this tissue

Co-expressed genes (300):
SIGLEC29P, GLULP3, KRTAP4-11, PRELID3BP3, MTND6P7, SYF2P2, WBP1LP7, RP11-501C14.7, UBE2V2P2, RBMXL2, RP11-439E19.6, CD200R1L, RP11-466C23.5, FGL1, RP1-121G13.3, RP11-1195F20.7, LGALS9B, BANF1P4, WDR45BP1, MIA-RAB4B, RP11-136I14.3, HMGB3P23, CD200R1, HSPE1P27, PIP5K1P2,
CTD-2311A18.1, RHOXF1, RPL7L1P9, PPATP1, RP4-595K12.2, AC015688.3, SPIC, AC069154.4, SEPTIN7P5, AL031601.4, RP11-534I8.1, RP11-139K1.2, TMIGD3, MTCO1P17, P2RY10BP, RP11-82O19.2, SNX19P1, MTND1P11, CTD-2139B15.1, RP11-364P2.2, AC005017.2, RPL31P12, OR2T2, RP3-497J21.1, OR2AF1P,
DCLRE1CP1, DUTP8, CTD-2370N5.3, ZRSR2P1, TKTL1, HESX1, RP11-814E24.3, OR10AE1P, RP11-40B20.1, GPBAR1, HPGDS, GABRA6, RP11-444J21.2, CXCR2P1, ODF1, SUPT20HL2, RP4-717M23.2, CT45A7, RP11-467H10.1, ADGRE4P, SIGLEC14, VN1R71P, RP5-1009N12.1, RP11-545M17.3, COX7CP1,
GSTP1P1, NPM1P17, FEZ1, GPR84, RP11-274B18.3, RPSAP2, HK3, FCGR3A, NTAN1P2, RPSAP60, HNRNPA1P31, PRSS46P, RPL35P6, PROZ, FOLR2, GLRA2, CTD-2537I9.19, GNGT2, RP11-458I7.1, RPL36AP10, EBI3, RP11-157J24.1, SIGLEC12, CIR1P2, RARS1P1,
GAGE12E, HNRNPA3P4, OR4B2P, RP11-643N23.1, OR10AA1P, AC104306.4, RP1-276J11.3, DSTNP4, NACAP6, OR52S1P, RP11-1081L13.3, SNRPCP4, ZDHHC11, RP11-1315F8.2, AC083863.5, JKAMPP1, AC135999.2, RP4-630J13.1, CTD-2335O3.2, OR6C6, C22orf42, RP1-152L7.9, HAUS1P3, TMF1P1, RPL21P44,
SIGLEC9, RPL7P16, AVP, TASL, RP11-415D17.1, KRT18P26, DOK2, ARL2BPP4, PP2D1, RP11-1319K7.1, RP11-195E2.2, RP3-419C19.2, MTND2P20, OR5M11, AC074141.1, RP11-547L9.1, CDCA4P2, UBE2Q2P6, CTB-25J19.1, RTP1, ZNF679, NRBF2P3, RP11-107P7.6, PHB1P19, ETV7,
HNMT, DNAJA1P4, OR10W1, TMEM14DP, IRF8, PWP2, OXT, VDAC1P10, LIPT1P1, PSMA3P1, RBM22P13, MTND4P21, RP11-642D6.1, LILRA2, AC002056.3, KRT8P41, RNFT1P3, CEACAM4, CT45A10, RPL35AP3, RP11-759A9.2, APBB1IP, RP11-1217F2.22, SLC15A5, CYP2A6,
RPS12P2, ARHGAP25, CRYBB1, DAB2, RP11-215D10.1, RNASE1, RUBCNL, RAB40AL, KRTAP4-7, KRT8P48, AC006028.11, PHB1P7, CTSL3P, RP11-507K13.4, RP11-81M19.1, RP11-312A15.3, ABCA11P, RP11-175P19.2, RP11-139E19.2, NUDT16L2P, ITSN1, GIMAP1, OR5K2, CMKLR1, RP11-166J5.1,
PRPS1L1, PRSS41, CTD-2014B16.1, NPM1P13, MAPK6P4, TBX19, CTD-2313J17.3, CYP2T1P, MTND5P15, GAPDHP36, MROH9, AC092568.1, HPRT1, LINC00265-2P, MRPL9P1, HSF2BP, ST6GALNAC4P1, KRT18P3, C1orf162, SRD5A3P1, SDAD1P2, NPM1P36, OFCC1, CEACAM21, CCSAP,
PRTFDC1, KRT8P25, PGGT1BP1, WI2-89927D4.1, HAVCR2, RP11-392A14.9, RP11-1348G14.7, AP000705.8, SNHG28, CTA-246H3.11, C1QL3, FANCL, NPL, TCAIM, RP11-754I20.3, RPL7P45, CD5L, LAGE3P1, CEBPE, GPR34, HMOX1, JAML, FABP5P3, IGSF21, CH17-13I23.1,
CARD17P, NPM1P2, ZCCHC8, OASL, GKN2, VIM2P, POU3F2, WASF4P, AC104131.1, CTD-3018O17.6, NME9, ITIH6, TMSB4XP2, CT47B1, SEMG1, TAS2R31, HRH2, RP11-188C12.2, LILRB2, RP11-382A20.1, HMGB1P3, VNN1, ACTG1P10, GAB4, RNF130,
MTND2P33, SKP1P1, MMD, GAB3, HOXA1, SH3GL1P3, GPN3P1, RPSAP7, DEF6, RP11-3J10.7, RP11-410L14.1, SIGLEC10, CARD6, GTF2H2C_2, CD300A, NCK1, EIF4A2P3, RPSAP51, KCNE1, IFNW1, TTC21A, RNF212B, RP5-1097F14.1, CREG1, STX8P1

Transcription factor: ZNF479 (zinc finger protein 479)
